MGAT5
Homo sapiens, miEAA, NPInter mature

microRNAs (32):
hsa-miR-106a-3p, hsa-miR-106b-3p, hsa-miR-1271-5p, hsa-miR-130a-3p, hsa-miR-130b-3p, hsa-miR-182-3p, hsa-miR-20b-3p, hsa-miR-301a-3p, hsa-miR-301b-3p, hsa-miR-302a-3p, hsa-miR-302b-3p, hsa-miR-302d-3p, hsa-miR-302e, hsa-miR-346, hsa-miR-3529-5p, hsa-miR-3666, hsa-miR-372-3p, hsa-miR-373-3p, hsa-miR-4295, hsa-miR-454-3p, hsa-miR-502-5p, hsa-miR-519d-3p, hsa-miR-520a-5p, hsa-miR-520b-3p, hsa-miR-520c-3p,
hsa-miR-520d-5p, hsa-miR-520e-3p, hsa-miR-526b-3p, hsa-miR-6893-3p, hsa-miR-769-3p, hsa-miR-93-3p, hsa-miR-96-3p
